Set: PSMD9
Species: Homo sapiens
Database: Enrichr library huMAP
Set type: proteins that physically interact with the named protein or belong to its complex
Resource: http://proteincomplexes.org/

Genes (10):
- PSMC3 (proteasome 26S subunit, ATPase 3)
- PSMD1 (proteasome 26S subunit, non-ATPase 1)
- PSMD14 (proteasome 26S subunit, non-ATPase 14)
- PSMD3 (proteasome 26S subunit, non-ATPase 3)
- PSMD8 (proteasome 26S subunit, non-ATPase 8)
- PSMD4 (proteasome 26S subunit ubiquitin receptor, non-ATPase 4)
- PSMD7 (proteasome 26S subunit, non-ATPase 7)
- PSMD13 (proteasome 26S subunit, non-ATPase 13)
- PSMC2 (proteasome 26S subunit, ATPase 2)
- PSMD5 (proteasome 26S subunit, non-ATPase 5)
